# fos-1 (Transcription factor fos-1)

Organism: Caenorhabditis elegans
Source: TFLink, small- and large-scale evidence

Targets (3062):
nhr-21, clec-76, col-2, lgc-11, coh-1, lys-1, eif-1, tag-322, cyn-10, rskd-1, sup-26, clec-89, clec-168, ani-3, hsp-90, mca-3, ldh-1, gtf-2H3, nas-23, catp-7, sop-2, dpm-3, clic-1, sqv-6, mrp-2,
pcp-4, cest-26, soc-1, oac-32, hum-5, aat-3, trak-1, rpn-6.1, rpl-23, mcm-2, rpl-30, vhp-1, pkd-2, tiar-2, sys-1, twk-21, rcs-1, cyd-1, rpl-39, nhr-116, acds-10, tps-2, mrpl-23, eef-1A.1, mrpl-55,
dhs-9, pigm-1, pid-3, col-74, abhd-3.2, nhr-258, nhr-31, nhr-173, acl-7, ife-2, pola-1, pptr-1, hel-1, stau-1, rpia-1, let-721, pkc-3, spp-8, pde-12, cmk-1, ceh-39, ztf-27, cox-5A, ife-4, cdk-1,
fbxc-29, idhg-1, cyp-33E1, hcp-3, haf-9, ucr-2.1, akir-1, mau-2, aat-7, rfc-4, crml-1, ttr-37, his-4, pqn-54, ghi-1, rom-1, rpl-3, acy-1, lmtr-3, rpl-19, dcp-66, vps-36, ech-4, did-2, alh-1,
ptr-2, gst-12, catp-5, tag-340, emb-27, prk-2, row-1, hrpu-2, ifg-1, clec-63, npp-19, acox-1.3, hat-1, rsa-2, ugt-48, rict-1, rhi-1, arx-4, elo-1, atgl-1, zipt-2.4, dnj-5, nmgp-1, nifk-1, hint-3,
spds-1, rae-1, dod-17, selt-1.1, trr-1, hizr-1, aco-1, atm-1, ags-3, rab-7, irg-3, ska-1, ints-5, flr-1, lev-11, ifet-1, gst-4, math-40, cpi-2, pdi-3, hex-2, gsp-2, his-48, let-60, ero-1,
rin-1, snpc-3.4, rund-1, rpl-4, nog-1, pld-1, cyp-13A7, cdr-7, mut-16, comt-4, dhhc-14, gst-33, hmgs-1, hpo-29, rrf-3, tpp-2, frm-10, iff-1, wht-7, nhr-106, cdk-11.2, cJTB-like, spr-3, fbxa-27, ani-1,
atf-4, pab-2, cept-2, paa-1, ari-1.1, mrck-1, btb-9, ppm-1.A, saps-1, nstp-8, atg-9, cest-27, hecd-1, trpa-1, fbxa-189, pcrg-1, arx-7, eppl-1, sago-2, pfd-5, cpi-1, lec-9, chup-1, abhd-5.2, pbs-2,
uaf-2, hda-6, abl-1, ugt-46, metl-1, npr-30, fbxa-9, nhr-154, pqn-59, pqn-52, ape-1, clec-205, ugt-50, urm-1, mrpl-44, rha-2, rde-4, nap-1, asah-2, lpd-3, serp-1.1, vps-35, dnj-29, sri-7, cyn-1,
sams-1, pyk-2, nhr-225, unc-62, mbf-1, ncx-6, pqn-71, zip-3, islo-1, ckc-1, nhr-131, cyp-29A4, cest-9.1, nhr-32, dna-2, rbg-2, bag-1, nspd-7, pbrm-1, mep-1, rbm-12, mut-7, coq-3, gtl-1, nadk-2,
dhs-8, utp-20, hphd-1, manf-1, sma-10, arp-11, dao-4, nfm-1, pqn-68, wwp-1, sdz-11, nprt-1, nsy-1, fat-3, sdpn-1, vha-4, car-1, clec-170, slrp-1, cmd-1, pbs-3, cdk-2, fbxa-64, eri-6/7, fbxa-25,
rbm-3.1, clec-140, enpl-1, sta-1, gst-36, gba-4, col-147, rib-2, snt-4, nhr-207, nduf-9, sdc-2, nol-58, slc-36.2, vig-1, trpa-2, sup-35, tag-244, slc-25A18.1, FKBP-2, cbl-1, thoc-7, ugt-53, ntl-2.1, gex-3,
icap-1, sma-5, srr-3, ugt-62, hcp-6, taf-6.2, aka-1, dhs-25, clec-60, rbpl-1, rab-39, zip-6, pcf-11, abhd-11.2, ztf-2, angl-1, adah-1, set-6, phip-1, asp-2, ceh-37, cpr-6, swt-4, ztf-9, irg-2,
cyp-37A1, tsp-1, mob-3, elo-9, snx-13, hic-1, pash-1, srgp-1, skr-1, coa-4, sna-2, gpcp-2, nep-26, snpc-4, fbxa-79, pals-31, sdc-1, fbxa-74, snx-1, hsp-110, cul-3, rpn-12, agt-2, lsl-1, dhhc-7,
ipla-2, nhr-182, rgs-5, bath-40, nadk-1, sdhb-1, adm-4, snr-6, sip-1, mboa-7, txbp-3, kbp-4, acin-1, peb-1, xbp-1, pdr-1, acp-7, dlc-1, slc-17.5, acl-11, tsp-2, clec-240, fum-1, tasp-1, lin-9,
gpap-1, hpr-9, vars-1, lsy-2, srpa-68, ttm-5, hmg-11, hsp-1, fmo-2, paqr-2, drl-1, pdi-2, tofu-1, algn-14, frpr-14, fbxa-50, rbmx-2, clec-148, ile-1, cpn-3, ephx-1, nas-10, sel-2, smcr-8, cpr-3,
apa-2, cul-6, rpac-19, mrpl-47, cyp-43A1, ril-1, npr-23, gmeb-1, gld-3, kup-1, ric-7, mys-4, mett-10, egli-1, rpl-10L, rib-1, bas-1, tba-2, pals-6, pgap-3, smr-1, spp-16, rbc-2, unc-115, nhr-92,
smg-8, nhr-247, elpc-2, swsn-1, lst-6, pept-1, rpb-5, ver-3, bir-1, plpp-1.2, rbd-1, shc-1, ugt-58, arrd-7, pbs-1, fipp-1, lron-10, clec-107, acdh-9, nhr-45, ekl-5, hlh-30, sft-4, snfc-5, clec-48,
cct-8, ttc-7, ttc-4, eif-3.H, amt-4, prx-1, pgph-3, vha-17, pqm-1, lin-53, pmp-3, pus-1, acdh-11, lpd-6, nhr-203, mtss-1, swp-1, mma-1, larp-5, unc-76, pals-22, sec-15, nstp-6, gpx-7, tag-325,
cyn-7, cct-6, clec-143, mtr-4, cah-5, ubc-3, math-44, sur-6, clip-1, nhr-78, ceclc-5, cdc-14, clec-84, san-1, piki-1, nmt-1, sqd-1, cav-2, epn-1, iars-1, deb-1, math-22, fbxa-150, serp-1.2, gcy-33,
gst-2, sftb-2, clec-227, hpo-6, pdi-6, cpf-1, ttr-48, aps-2, eaf-1, clec-174, hmit-1.3, fbxa-6, abcf-2, tdc-1, snf-1, srw-7, ppk-3, hpo-34, rab-11.1, gcl-1, bath-36, aip-1, acox-1.1, cdc-73, gasr-8,
dod-21, rpl-37A, egl-30, ztf-23, mekk-3, mans-1, col-38, bath-42, sgt-1, tag-234, lec-4, csn-1, nhr-178, tipn-1, snpc-1.1, cdt-2, spl-1, srr-6, ztf-18, arp-1, gst-7, hyl-1, fbxa-209, chch-3, rsp-1,
rps-14, clec-126, fbxa-39, bath-38, mrps-31, trap-1, ced-12, apg-1, mtch-1, tin-9.2, scc-1, tfg-1, cyp-44A1, rps-4, act-3, ptr-21, hir-1, snr-2, eat-16, nduf-2.2, dod-22, act-5, nck-1, sav-1, sgn-1,
tag-294, prx-10, mrps-15, xrep-4, gfi-1, nbet-1, rpl-14, acs-1, cnb-1, tre-1, rpt-1, gba-2, fbxa-182, mmcm-1, fntb-1, iff-2, acs-11, hmg-1.1, lec-10, rol-3, faah-3, pges-2, rpl-15, fbxa-80, ets-5,
zipt-11, unc-45, ctg-2, simr-1, nex-1, mec-17, cyc-1, mom-1, math-20, rpl-12, ced-5, ptrn-1, nhr-80, kel-3, ubr-4, ltd-1, lin-40, sco-1, clec-65, sam-4, gmps-1, hmg-6, hgap-2, epg-8, osta-3,
copg-1, nhr-130, ceh-60, pign-1, grld-1, rps-8, cpf-2, suf-1, ran-2, atg-16.2, srbc-79, cpz-1, nhr-143, ora-1, cyn-3, ptp-2, pgk-1, rpb-4, nhr-232, drd-50, sec-31, fah-1, prx-19, emb-8, lron-7,
mpdu-1, cyp-33C8, maoc-1, arrd-8, ztf-17, dlk-1, tbc-11, ampd-1, fzr-1, kgb-1, ugt-28, gcc-1, rbx-1, fubl-3, aldo-2, chd-1, erfa-1, tag-65, gst-42, drr-2, imph-1, pmp-1, prp-31, gpn-1, gut-2,
let-630, rsf-1, clec-218, srz-56, hinf-1, hpk-1, cyp-33C3, kin-10, mig-22, ctg-1, kmo-1, hrpf-1, rbm-5, comt-3, cest-17, fip-3, tmem-131, ugt-30, ntl-2.2, sut-2, lin-35, flap-1, ugtp-1, sbp-1, bckd-1A,
cnk-1, madf-6, mans-3, mtm-9, taap-1, nep-17, ced-6, hsd-3, dct-18, bli-6, rpn-9, sep-1, cyp-13A5, rps-29, tost-1, mpz-5, abhd-5.1, nas-19, clec-6, gld-2, eif-2gamma, acs-21, klp-19, rps-7, lem-3,
rga-8, nuc-1, drh-3, adk-1, snt-2, rom-5, vab-8, odd-1, nurf-1, tag-281, swsn-3, hmp-1, lin-49, nhr-47, gly-9, wee-1.3, cld-9, sacm-1L, nhr-49, dnj-19, pabp-2, icd-2, fipr-17, cdc-48.1, cyp-35C1,
ent-7, dld-1, gyf-1, ccr-4, algn-5, nhr-177, drr-1, clec-204, mdt-19, spat-2, arrd-3, pas-3, tkt-1, eri-6, gpb-2, del-5, vha-19, haf-3, rsp-8, hrg-7, viro-2, gpcp-1, lin-13, nhr-68, nhr-61,
tom-1, arv-1, iscu-1, rpl-31, cyld-1, crp-1, icd-1, cgp-1, wrt-3, teg-1, nhr-65, moa-2, mpst-3, zyg-11, gck-1, chk-1, pcp-2, clec-66, suox-1, rhy-1, lit-1, nspc-17, ncl-1, rps-10, yif-1,
tsp-13, acdh-13, larp-1, asm-2, fshr-1, vps-26, tmem-107, cgh-1, mnk, cfim-1, jmjc-1, rad-23, prcc-1, rpl-28, anc-1, pgp-2, samt-1, mat-1, rbbp-5, tiar-1, wht-2, hpo-9, fbxa-85, ttr-18, pccb-1,
rfp-1, memb-1, lmd-2, magu-2, mlt-7, ent-4, pry-1, cic-1, ddx-15, scpl-3, ubc-6, mel-32, cyp-13B1, lin-1, abts-4, skn-1, rer-1, dct-17, pkc-2, dhs-20, aly-3, asah-1, vwa-8, frpr-5, dyf-2,
zyg-1, ufd-2, sri-38, chd-7, ncx-7, npp-6, hsp-16.41, spd-2, exos-3, gen-1, mog-1, rpl-11.2, lact-2, jtr-1, rpl-8, ccdc-47, sek-4, unc-16, tag-77, spl-2, cyp-33E3, gly-5, lin-59, sftd-3, dcn-1,
erh-1, rad-51, slc-25A37, snb-1, trpp-12, Y74C10AM.1, acbp-1, nop-1, sld-2, mrpl-12, sptl-3, vha-16, cdr-4, add-2, emc-6, zwl-1, dsh-2, srh-166, rpl-5, lin-46, nasp-2, toe-2, spe-39, rpn-5, unc-70,
trpl-2, gly-12, phb-2, vps-2, eri-7, ttll-15, cyp-33E2, nhr-209, ugt-11, cdc-6, cpsf-1, nfx-1, ttr-33, ina-1, rnt-1, pnk-1, ads-1, ifp-1, crn-1, mei-1, tsp-12, fbxa-82, rps-26, nrf-6, ugt-40,
cest-24, cit-1.2, swsn-6, eif-2Bepsilon, lem-4, trxr-1, ceh-18, acdh-3, cox-4, rps-19, rhr-1, ral-1, spp-4, dhs-3, fbxa-26, oac-14, clpp-1, lys-8, hil-7, dnj-14, fil-1, tag-243, lin-15B, pfd-1, grp-1,
pms-2, lin-25, sdz-1, pab-1, pgp-11, asp-9, cts-1, ppgn-1, gsa-1, mes-3, hmg-1.2, gst-22, pgp-1, cyp-35A2, pud-3, npp-20, ima-2, nhr-85, clec-10, srv-7, arrd-24, mrpl-1, lin-38, trpl-5, wrk-1,
soc-2, rpl-32, rpl-24, clec-9, eak-7, cest-1.2, mrps-16, rpn-13, pals-2, papl-1, math-18, mtm-3, oac-31, lmp-1, mrpl-18, cls-2, ugt-26, acs-2, math-34, rpl-29, twk-46, vha-14, fkb-6, sdhd-1, alh-8,
evl-14, gfl-1, gcn-1, sop-3, arrd-13, tbc-1, oatr-1, ccz-1, haf-7, rps-5, syd-2, gst-26, tir-1, kcc-1, spp-18, smc-4, nkcc-1, rps-15, nhx-2, hrg-6, cyp-33C4, nmad-1, ttx-7, pitr-1, dod-20,
ras-1, ska-3, clec-187, rnp-6, hsp-16.2, aqp-1, nas-39, alfa-1, aly-2, acr-11, lido-7, vps-4, lyst-1, nhr-64, rpn-3, daf-10, rsp-6, ccch-3, kin-14, npp-3, mtcu-2, cchl-1, twf-2, lys-2, lea-1,
sdha-1, mca-2, suds-3, cima-1, knl-3, mrps-35, srd-65, csa-1, ccar-1, nhr-90, tbc-14, maf-1, ctf-4, gcsh-2, nekl-2, eif-3.B, let-805, cope-1, txdc-12.1, xpo-1, kri-1, ari-1.4, strm-1, arx-2, ddx-19,
ptps-1, pfas-1, trm-2A, ubq-2, sid-2, wapl-1, cyp-33A1, acs-17, tat-4, aqp-11, ugt-20, snf-10, tax-6, clec-5, nono-1, aak-1, pmp-4, let-23, mif-1, ifd-1, scav-4, let-522, bath-26, eif-2Bgamma, otpl-3,
pcmd-1, snx-3, unc-85, fbxa-219, mrps-18B, oac-6, math-45, rpt-5, fbxc-33, acs-14, tag-72, rbg-1, bris-1, gst-14, cids-2, mrpl-37, mig-5, clec-83, arrd-22, afmd-2, ugt-13, lntl-1, vps-28, ubxn-3, znf-207,
nrd-1, sfxn-1.5, rnh-1.0, mif-3, nhr-95, gsto-1, nhr-237, mlk-1, syf-1, smd-1, fbp-1, cdf-2, smc-5, ttb-1, spp-3, pak-2, adr-1, cox-6C, dot-1.1, nhr-97, zip-1, ets-6, atp-4, hrpf-2, dnj-20,
spr-2, clsp-1, pfd-3, sir-2.1, math-24, mrt-2, ric-19, calf-1, cua-1, ceh-38, akap-1, panl-3, pho-9, btb-17, nhr-46, dhs-18, rme-8, acs-19, tbb-1, mafr-1, shpk-1, unc-60, alh-12, chst-1, spcs-2,
mce-1, nspa-5, nhr-136, pph-4.1, acsd-1, math-37, snr-1, fbxc-28, taf-12, gem-4, ttm-1, sgk-1, cup-16, unc-52, cep-1, glp-4, cnt-1, gtsf-1, elt-3, rnf-121, cest-9.2, rps-12, cpr-1, rgr-1, nlt-1,
dhs-13, enol-1, ets-4, srh-2, alx-1, exc-15, cnp-3, pig-1, smgl-2, let-858, sor-3, sid-3, cgt-3, haf-4, nhr-193, glo-4, nhr-13, lin-2, lir-3, mec-10, hprt-1, gst-6, rpn-2, bgal-2, eef-1B.2,
mrps-17, his-3, asp-8, gba-1, clec-50, lis-1, rab-5, fbxa-105, srh-76, lipl-5, usp-39, klp-7, nid-1, ppm-1.D, hda-11, cdk-9, ceh-83, vps-60, ugt-64, ptp-4A2, atp-5, daf-22, rsp-3, vps-51, srj-29,
gln-3, fmo-5, ctsa-4.2, nhr-135, tmbi-4, mrg-1, szy-20, acp-5, gpx-1, sfxn-5, fbxa-53, rpl-13, rbm-39, sph-1, fbxa-99, klp-15, clec-241, ints-2, nhr-105, crb-3, syx-2, xpb-1, cyp-13A10, acs-7, lpr-4,
sptf-2, kvs-3, gpa-7, strl-1, mig-10, timm-23, dgat-2, fbxa-63, aat-4, fbxa-54, ints-4, dpf-3, ttr-59, mesp-1, vpr-1, mdl-1, pqn-39, vrp-1, arx-3, lbp-6, ppw-1, coel-1, etr-1, spp-6, lin-28,
nhr-212, cest-34, fkh-9, exc-5, anat-1, snr-4, nhr-79, csb-1, acox-3, lec-12, sma-3, lgl-1, pcp-1, nfi-1, col-117, mvk-1, col-185, mff-2, tag-30, rpb-8, srd-44, romo-1, ugt-12, efl-1, dnj-11,
irg-1, str-39, pmt-1, cpl-1, grk-1, gst-38, tag-280, ifc-1, rsp-7, nhr-22, mex-1, let-383, fbxa-158, sdz-8, nbs-1, fahd-1, vps-33.1, tgn-38, fib-1, rps-20, lact-3, lmp-2, haf-6, gex-2, met-1,
cyp-34A9, polh-1, ccch-1, dhs-2, uggt-2, nas-29, rpsa-1, dpy-2, rab-18, magi-1, cyp-13A2, kreg-1, exoc-7, mus-101, srh-16, wnk-1, wdfy-2, spp-14, smc-6, lig-4, ocrl-1, mtx-1, cye-1, sru-40, ubc-9,
abce-1, lgg-1, kin-29, pyp-1, klf-1, fbxa-19, cebp-1, rpl-6, guk-1, nxf-1, nhr-170, adsl-1, smg-2, ttc-37, rps-3A, cbs-1, plp-2, sec-61.B, clc-1, mab-21, math-39, spdl-1, gss-1, npp-18, chil-24,
rbx-2, nol-10, gpa-17, gakh-1, pap-1, fbxa-31, cbp-2, nhr-8, rpt-3, atg-18, pnp-1, cri-2, atg-2, vps-24, dgn-1, crh-2, timm-17B.1, lec-11, sftb-1, hgrs-1, nsf-1, coa-5, ufd-1, rps-24, srp-6,
idh-2, fbxa-90, txt-5, mrpl-45, gbh-2, dct-16, asb-2, cpr-4, vem-1, ugt-5, fcd-2, dbt-1, dif-1, acs-13, hpo-12, cyp-37B1, lbp-3, catp-2, fbxc-58, rbm-3.2, pcn-1, aagr-1, rpt-6, dad-1, siah-1,
cyp-33C7, sar-1, dpy-27, fbxa-167, pro-1, farl-11, nars-1, usp-5, hsp-4, nucb-1, rfl-1, sdz-6, dpy-22, cct-1, nrfl-1, abt-4, hrg-3, atp-1, mrpl-34, lipl-1, nra-4, mvb-12, ain-1, pqn-51, let-767,
isy-1, igeg-2, fbxa-15, ugt-22, ctsa-3.1, clec-265, tyr-3, tub-2, eor-2, nuo-2, wht-1, rpb-11, zipt-9, aqp-4, epg-4, gpdh-2, srh-35, rab-14, slc-36.4, chil-23, zipt-2.3, lin-23, asg-2, crh-1, exo-1,
sas-4, ttr-44, trpp-9, hrpl-1, ada-2, dyci-1, aagr-2, stdh-1, dlat-2, mrps-10, ubc-12, bcmo-1, cec-5, pdhk-2, mtm-5, rps-21, sma-2, din-1, uig-1, ftn-2, SRP54, alg-2, cox-14, plp-1, sma-1,
lbp-5, hmg-4, pin-2, egl-9, fbxb-96, nhr-123, nhx-5, trap-2, gna-1, gpx-5, rad-8, mrpl-35, moe-3, lfe-2, npp-12, dus-2, aakb-2, elt-7, clec-56, fbxc-54, ugt-18, par-5, tag-267, fbxa-59, nspe-8,
idhg-2, prx-13, paf-2, rsl-24D1, ufd-3, dre-1, plpp-1.1, sin-3, cyp-25A2, gly-6, ric-3, cul-4, jmjd-4, ptc-1, che-14, ttr-41, epg-5, grl-4, rpl-18, knl-1, brc-1, clec-43, twk-23, ahcy-1, syf-2,
eel-1, art-1, prp-19, unc-50, nhr-133, gstk-1, hrpa-1, chmp-7, lbp-7, rpb-12, atp-3, clec-150, maph-1.1, cest-4, ego-2, ugt-19, erfa-3, sucl-1, prx-11, atgp-1, gst-27, srx-21, acl-2, ksr-2, efr-3,
eif-2beta, klo-1, hst-2, ostd-1, eas-1, sem-5, ppat-1, cest-2.2, sti-1, abtm-1, rmh-2, asg-1, nhr-176, ccf-1, unc-14, acaa-2, hpr-17, tbc-18, nhr-137, pas-4, cyp-29A3, msra-1, cisd-1, rab-1, aakg-1,
pafo-1, crn-6, sax-1, wdr-5.3, gana-1, snf-12, hrg-1, clp-4, reps-1, lips-5, cdgs-1, rps-11, rbf-1, sri-39, nhr-256, cdo-1, cee-1, mars-1, adt-2, srlf-36, nmat-2, rft-2, ret-1, eif-3.D, sek-3,
dnj-13, mdt-1.2, dnj-10, rgba-1, flr-4, nhr-69, par-2, suca-1, kel-1, nkat-3, rocf-1, clec-42, folt-3, exos-2, rnf-1, rsd-3, cdap-2, zyg-8, taf-11.1, gst-44, kin-20, lido-16, fpn-1.2, rde-10, rbm-7,
ivns-1, nduf-6, hmgr-1, nhr-180, ifb-2, cpna-3, mef-2, gly-19, lgc-25, smu-1, rpl-18A, eef-1B.1, oac-53, nhr-231, ttr-45, mrpl-49, cyk-3, rack-1, mev-1, fbxa-37, gst-20, acl-1, gsy-1, usp-48, klo-2,
ints-11, clec-210, tmed-10, dhhc-4, rpl-35, rpt-2, mek-5, fbxa-88, wrt-10, twk-33, nhr-121, tcab-1, nhr-98, dct-11, rpl-17, saeg-1, cogc-2, ran-5, dpy-7, hsp-3, vang-1, ceh-7, trap-3, fau-1, atfs-1,
ubh-4, pxn-2, pdp-1, dhc-1, btbd-10, pho-13, nipa-1, pals-39, ran-1, cdk-5, clh-5, tent-5, col-8, attf-2, dhhc-9, galt-1, cec-4, ccm-2, mib-1, vdac-1, bre-2, cyp-32B1, fbxa-89, tag-342, pals-20,
txdc-12.2, nhl-3, atp-2, slc-30A9, spe-48, pbs-7, sms-2, tbcd-1, emb-5, dod-23, nra-2, poml-3, cpr-8, lst-5, atf-6, ajm-1, cku-80, rsu-1, skr-3, vha-10, nhr-255, lst-1, fbxa-51, unc-69, sir-2.2,
cest-10, unc-108, rps-13, lev-9, str-31, nuaf-1, rpa-2, algn-6, tufm-2, aex-5, uev-1, orc-1, cit-1.1, snr-3, exos-4.1, gei-6, hrpk-1, dnj-16, aps-1, immt-1, clec-51, ceh-100, daf-31, clec-49, prom-1,
egl-21, ins-39, itx-1, atg-3, fipr-21, vha-9, sqrd-1, clec-104, mct-3, snu-23, his-24, ugt-44, col-94, pfs-2, fbxa-60, cash-1, ndx-6, rtfo-1, vab-10, nep-22, rbm-25, unc-11, sdz-24, mig-1, oac-50,
vha-8, nhr-55, cyp-13A8, unc-40, mrps-7, xbx-9, cas-1, xbx-6, his-1, rfc-1, sec-5, pxmp-4, epc-1, scav-3, clec-186, smp-1, drd-5, zip-4, grsp-2, inx-12, pinn-1, glit-1, cyl-1, hcp-1, emb-4,
metr-1, unc-43, sek-6, nhr-142, cyp-13A4, dagl-2, mics-1, ahsa-1, spd-1, fbxa-48, fbxa-135, rbm-42, smk-1, egl-4, idhb-1, ergi-3, btb-16, ugt-1, abcf-3, ndk-1, ckb-4, hpo-13, imb-3, smg-1, phf-14,
ras-2, gid-8, pacs-1, rpl-41.2, cdk-7, pgp-10, cox-6B, isw-1, exos-8, calu-2, pkc-1, aagr-3, cel-1, acox-1.5, rbc-1, allo-1, C15C8.7, twk-10, mbk-1, rnf-145, lpd-9, gtf-2E2, zig-9, ppm-1.H, irg-4,
nhr-58, cgt-1, hst-6, dhs-23, fic-1, ears-2, copd-1, rsp-5, ntl-11, npp-13, stc-1, clu-1, dhs-28, bmy-1, acs-22, sre-48, rpc-1, tmed-1, nhr-109, abhd-12, brc-2, mes-2, sgca-1, num-1, dhc-3,
spp-1, ttr-47, elo-5, crt-1, gob-1, str-176, obr-4, prmt-9, inx-16, natc-1, frm-2, rop-1, bre-1, lpd-7, ant-1.2, chaf-2, fbxb-85, phf-34, tin-9.1, hmbx-1, daf-36, atic-1, agef-1, pde-6, dur-1,
ipla-1, nekl-3, sdz-35, svh-5, ugt-23, oga-1, cnep-1, rme-4, ugt-34, nfyc-1, nhr-152, nhr-48, pqn-21, tag-266, rbr-2, sqv-5, pix-1, rgs-7, rbm-26, fbxb-88, hxk-2, xnp-1, pmk-2, chin-1, hacd-1,
supr-1, asp-13, mask-1, sulp-8, nspa-9, bath-44, hum-8, dnj-22, trap-4, rpa-1, pigb-1, rga-4, valv-1, lsm-5, frm-4, oaz-1, puf-9, exos-9, tag-124, vps-32.1, ruvb-1, hrpu-1, icln-1, npp-16, nefr-1,
wip-1, apy-1, vps-37, cdr-1, hgap-1, ubc-25, copb-2, fbxa-38, rde-8, rheb-1, rps-17, rme-1, cbp-3, mrpl-36, sec-61.A, npp-8, ept-1, dpy-26, ints-1, lpr-3, fbxa-3, col-167, rab-8, fip-1, clec-4,
pir-1, lact-9, kqt-2, dnj-7, gcsh-1, ymel-1, fbxa-156, dnc-2, snrp-40.1, isp-1, ragc-1, kbp-5, nhr-184, nape-2, glrx-10, cth-1, ugt-7, mdt-18, nhr-84, tut-2, ucr-2.2, maea-1, rps-27, fbxa-12, spc-1,
fkb-1, inft-2, prk-1, cox-5B, slc-25A42, cpn-1, dnsn-1, cest-25, fbxb-7, spg-7, srg-20, cyn-12, dnj-28, tank-1, dpyd-1, nhr-3, asm-3, lip-1, lin-17, vha-15, madf-11, tyr-1, gfi-2, pqn-42, bath-25,
mcm-10, nhr-119, apm-1, pqn-20, fmo-1, sax-7, rab-10, rpl-26, eif-3.J, klp-11, sqst-4, sod-2, ruvb-2, cdd-1, enu-3.1, eif-1.A, alh-5, nhr-168, sec-16A.1, fbxa-138, srp-8, ncr-1, spat-1, ttc-36, sec-22,
sur-2, vgln-1, sta-2, disl-2, mcd-1, rpl-21, nex-2, ztf-26, dyn-1, sec-24.1, dur135, ubxn-6, madf-10, ifo-1, sws-1, sel-10, pde-4, pmk-3, rps-23, pghm-1, vps-25, lpd-2, cacn-1, hrpr-1, gad-3,
cdt-1, lgc-52, hach-1, scav-6, mocs-1, dpy-3, mpc-1, fbxa-29, glb-5, elb-1, nsun-1, ltah-1.2, tba-4, hipr-1, plpp-1.3, delm-2, stip-1, rfip-2, coq-1, cdk-11.1, sri-5, srx-125, ncs-2, ins-12, xpo-3,
crn-7, dhs-6, nape-1, ekl-4, dbn-1, pars-2, mig-38, twk-5, ttr-2, uvs-1, mob-2, slc-46A, acl-8, kbp-1, ugt-9, zoo-1, mcm-6, nhr-104, arx-6, alh-9, ire-1, clec-68, fut-2, ocr-3, ssup-72,
tat-1, oac-20, ugt-17, pcyt-2.1, ptr-11, unc-112, rnp-2, sec-3, pcp-3, lgg-3, tald-1, micu-1, rpl-34, bigr-1, pqn-16, eif-3.I, rpl-35A, scc-2, tos-1, umps-1, bath-47, aps-3, mcm-4, npp-25, aak-2,
lsy-22, clec-258, cyp-13A6, mak-2, rpl-10a, acox-1.4, ceh-79, phb-1, cey-1, imb-1, dpy-1, eif-2Bdelta, cyp-13A1, cpt-2, nuo-1, nhr-228, pmt-2, ufbp-1, eea-1, his-2, ttr-46, gfm-1, npp-7, vbh-1, gly-13,
clec-78, mms-19, seip-1, cars-1, nol-56, atg9, klp-18, frg-1, pyr-1, paqr-1, skr-5, ech-1.2, rgs-1, uggt-1, hal-3, cest-3, fbxa-18, ostf-4, psf-1, nos-3, math-38, clec-72, flcn-1, cytb-5.1, rps-18,
fan-1, akap-17A, hlh-11, smc-3, act-2, wdr-23, gcy-35, acbp-6, mdf-2, clec-82, col-166, tag-123, cdr-6, mes-6, atg-16.1, rga-2, mrpl-15, smcl-1, pas-5, lipl-2, zen-4, par-3, ztf-3, chc-1, sptl-1,
aars-1, emr-1, tag-131, clec-45, fbxa-157, rab-3, inpp-5K, arf-6, fbxa-55, aex-1, krr-1, glo-3, orc-5, cdr-2, ints-9, spp-5, che-10, piga-1, ivd-1, sup-37, har-1, bra-1, ubql-1, agl-1, taf-4,
gon-4, scd-1, thoc-3, twk-25, trm-1, fbxa-190, ppm-1.G, egl-13, unc-130, egl-44, pigl-1, pro-3, saeg-2, ipla-6, rpl-9, srz-62, lat-1, lin-24, srr-4, math-41, dlg-1, rpb-7, vab-19, baf-1, vav-1,
exoc-8, ins-7, dnpp-1, adm-2, clec-173, pdi-1, pho-1, lex-1, ddo-2, fcho-1, col-72, scc-3, mrps-24, cyc-2.1, zip-2, aipl-1, pifk-1B, hda-1, daf-15, rom-4, txdc-9, mccc-1, nhx-6, hsp-60, acd-3,
dnj-12, sup-36, cct-7, clec-26, cyn-5, snu-66, wrm-1, aha-1, pkg-2, mre-11, bca-1, cdk-4, lap-1, fkh-7, knl-2, zip-12, lon-3, ndc-80, sec-12, rsr-1, stl-1, alh-6, bcl-11, ncs-5, sre-23,
crn-4, pes-5, dnc-1, rpt-4, gpa-9, inx-13, try-3, cul-1, cap-2, ilkp-1, glt-1, nola-3, hmr-1, cey-2, gst-13, daf-3, nfya-1, ubc-7, lim-8, pqn-80, nhr-134, fars-1, vha-1, spe-46, smo-1,
symk-1, cyb-1, scl-2, dlhd-1, gcn-2, mig-13, ceh-20, pqbp-1.1, fbxa-24, tufm-1, trhr-1, ogdh-1, cyp-33C6, scyl-1, kbp-3, rps-15A, lid-1, srj-49, plc-2, clec-169, pyc-1, sec-16A.2, imb-2, mrpl-40, upb-1,
mdh-2, cgt-2, hsr-9, dct-6, pfd-4, rps-9, tlp-1, fbxa-128, nas-24, nhr-44, sel-12, taf-5, rpn-7, ttr-3, tctn-1, vha-12, mbk-2, sqst-3, lin-36, mog-4, clec-67, mrps-21, ctsa-1.2, vpat-1, xdh-1,
eps-8, rgs-6, lin-54, ced-7, pqn-53, ile-2, math-15, pes-4, unc-37, mak-1, prx-5, oac-7, gst-5, marc-6, rde-3, nrde-2, asp-7, lec-6, daf-16, xnd-1, pitp-1, col-63, tbc-20, ttr-49, usp-3,
kynu-1, klc-1, cyp-33C5, eef-2, nhr-226, fbxc-23, txt-4, ain-2, ostb-1, perm-3, nstp-10, mai-2, abcf-1, sym-4, egg-5, nhr-273, pqn-87, aco-2, cysl-2, pals-14, clec-172, emre-1, eif-3.C, scl-23, rnh-2,
oac-3, fbxa-67, eif-2Bbeta, ifbp-1, csc-1, unc-18, gsr-1, npp-9, cogc-8, spd-5, yap-1, fbxa-76, lem-2, kgb-2, sel-9, srlf-1, gpr-2, fbxa-73, clec-75, dhp-1, nhr-88, clec-165, dsc-4, tap-1, gtbp-1,
zip-9, eif-3.G, acd-1, rsp-2, set-26, nphp-4, tbx-7, tftc-1, smgl-1, dnj-9, srr-9, rpl-7, fbxa-35, csnk-1, ubq-1, poml-2, imp-2, cct-2, smp-2, nhr-202, prp-8, pnc-1, frl-1, npp-10, ugt-33,
osgl-1, pqn-92, aqp-9, ubxn-2, rars-1, rps-28, mdt-22, hmg-20, fkb-2, hars-1, fce-2, fpn-1.1, ppm-2, srw-54, fbxa-72, ttll-5, folt-2, suco-1, chpf-1, jun-1, sid-1, oac-49, uri-1, endu-1, erm-1,
top-2, slcf-1, clec-36, rpl-36, hxk-3, ugt-2, comt-2, pnn-1, gbf-1, mrp-5, vha-13, hpo-2, nhr-11, col-151, ucr-1, fbxa-164, nlp-29, rpb-3, ash-2, denn-4, znf-598, tbx-2, ddp-1, gfi-3, vnut-1,
clec-41, myrf-1, rps-3, mdt-6, unc-78, ech-2, lact-6, cln-3.1, cogc-4, amph-1, str-7, fbxa-127, pqn-41, malt-1, ckb-1, thoc-5, math-33, spas-1, spp-2, eef-1G, srh-269, let-504, git-1, baz-2, lgg-2,
abt-2, lys-7, mcu-1, rps-6, taf-3, nhr-132, cdl-1, ech-8, pals-19, wrb-1, fust-1, ubxn-1, mrpl-17, rbg-3, nhr-50, rpl-23A.2, pcaf-1, pgp-9, pho-14, npp-14, ekl-1, alg-5, rpl-38, irg-7, let-70,
nhr-115, istr-1, atf-7, piit-1, lin-66, lin-5, chat-1, pri-1, zip-5, metl-2, hmit-1.1, stam-1, otub-2, dhs-21, dhhc-2, srp-7, sas-5, taf-11.3, sym-2, copa-1, col-71, hex-3, cup-15, vps-20, cest-5.2,
bcmo-2, fnta-1, aqp-10, pcs-1, sdc-3, tin-13, lin-7, sqv-3, ltrpc2, prmt-1, plin-1, lep-2, rcor-1, gad-1, bmk-1, cra-1, rde-2, nath-10, rpl-22, pch-2, ftt-2, stt-3, cest-8, aakg-5, unk-1,
hpo-8, jhdm-1, nhr-117, cdkr-3, cox-6A, zfp-1, mlcd-1, epg-6, eat-17, fbl-1, sax-2, glo-1, nlp-4, cebp-2, act-1, fbxa-176, ssb-1, npp-15, vps-33.2, sas-6, mrpl-28, rps-27A, patr-1, cyn-4, nhr-94,
pfd-6, fubl-2, nceh-1, zipt-7.2, unc-33, rft-1, praf-3, cln-3.3, phat-2, pole-4, rplp-0, mif-4, mppb-1, algn-13, mab-3, cyk-4, acox-1.2, pals-1, let-607, usp-14, fld-1, somi-1, nhr-108, nhr-34, hut-1,
skpt-1, bcl-7, ikke-1, cyn-11, col-149, pgph-2, wts-1, lys-4, ogt-1, nhr-86, unc-80, coa-3, mab-10, unc-23, thn-1, set-4, pgp-12, nyn-2, nhr-210, glr-6, rad-54.L2, oac-54, spk-1, tag-343, uba-2,
tbck-1, ubr-5, mpk-2, grl-15, zfp-3, daf-8, lec-1, rps-2, npp-22, lon-2, tsp-21, gdh-1, ugt-61, ugt-4, vps-45, spat-3, ztf-13, sma-9, metl-17, dnj-1, dog-1, npp-2, mlt-3, nhl-2, ifd-2,
sec-8, slc-17.6, atad-3, kle-2, gap-3, gbas-1, fbxa-77, pha-4, ipla-7, adh-1, nhr-112, thk-1, pmp-5, emb-1, daao-1, ncbp-1, apb-1, mog-3, spn-4, pes-9, ran-4, srr-2, mpz-3, tars-1, alh-10,
jmjd-1.2, fln-2, fbxa-11, bud-31, wve-1, plrg-1, rpoa-2, dli-1, btf-1, hpo-15, akt-2, pole-1, sli-1, lcmt-1, set-21, rpl-7A, tsp-9, cest-2.1, lron-8, dhhc-10, osm-7, let-391, clec-62, C51G7.1, nhr-57,
syx-5, ztf-7, dlat-1, max-2, mboa-6, let-99, sur-7, ift-81, rabn-5, sym-3, dscc-1, tdo-2, inx-15, asp-4, srh-237, skr-19, ddx-17, cct-5, fbxa-4, ugt-31, ctsa-2, nhr-25, cah-3, acl-6, trx-3,
tomm-20, czw-1, kbrl-1, try-5, ant-1.1, srr-10, lact-5, attf-3, sec-61.G, dpy-23, cdk-12, gst-43, dao-5, pqn-27, srh-89, mth-1, cpt-4, W01C8.5, wdr-46, nipi-3, ekl-6, pha-2, rha-1, cyp-13A12, acy-3,
inf-1, srr-8, pals-32, sly-1, ifc-2, gldc-1, pisy-1, htz-1, math-10, nsun-5, rpn-11, cor-1, sqst-2, aex-4, hsb-1, epg-7, ugt-45, rad-54.L, epg-3, taf-7.2, phm-2, snf-6, bcc-1, impt-1, ech-9,
dhs-27, snx-6, cgr-1, fbxa-32, noca-1, miz-1, aqp-2, nhr-195, bir-2, tba-5, nhr-99, pals-24, set-16, drap-1, nhr-206, sbt-1, ech-5, gon-2, lsm-7, riok-1, lsm-1, lonp-2, ify-1, unc-94, fbxa-134,
coh-3, set-2, arrd-19, sptl-2, prx-6, gpa-1, gbh-1, srw-86, hyls-1, irx-1, hrg-4, pqn-70, ril-2, fkb-5, bet-2, tbg-1, lap-2, ceh-99, nhr-56, ttr-23, evl-18, eif-6, ham-3, hcp-4, nrde-4,
ccnk-1, znfx-1, cest-13, eif-3.E, fbxc-19, prmt-6, fbxb-58, gpc-2, mua-6, nhr-291, lrk-1, daf-14, rpl-36A, col-69, hrde-4, epg-9, let-413, srv-1, bli-4, cyn-15, misc-1, gcy-28, bbs-9, rga-1, gst-18,
hsp-6, natb-1, affl-2, cnnm-3, ppfr-1, slcr-46.1, ess-2, tim-1, ent-6, dhs-11, nhr-172, immp-1, mcrs-1, erp-44.1, sfxn-1.2, nhr-153, copz-1, mut-15, mcm-5, ugt-32, hgo-1, ulp-2, cbp-1, dhs-14, prx-12,
pgp-8, cpz-2, lbp-4, zip-11, tre-3, pptr-2, edc-4, ubc-23, dhrs-4, itsn-1, dcap-1, prpf-4, cup-14, ipla-3, zag-1, ugt-39, tsn-1, elp-1, pri-2, hyl-2, wht-3, cap-1, rfc-2, mnk-1, ugt-49,
atx-2, maa-1, fdgt-1, ceeh-1, ugt-16, dkf-2, smu-2, duxl-1, cnnm-2, faah-2, cyp-14A1, athp-1
